Organism: Homo sapiens
Source: Harmonizome dataset GAD Gene-Disease Associations
Set type: disease
Association: gene-disease associations curated from genetic association studies
Measurement: genetic association by data aggregation from genome-wide association and other genetic association studies

Genes (44):
ABO, ADH1B, ADH1C, APC, BRCA2, CDA, CDKN1A, CDKN1B, CDKN2A, CFTR, CLPTM1L, CYP1A1, CYP1A2, CYP1B1, CYP2A13, CYP2A6, CYP2E1, DCK, DCTD, FANCC, GSTM1, GSTP1, GSTT1, IFNG, KLF12,
KLF5, KRAS, MTHFR, NAT1, NAT2, NIN, NR5A2, OGG1, RNASEL, RRM1, SLC28A1, SLC28A2, SLC28A3, SLC29A1, SOD2, SPINK1, TP53, TYMS, XRCC1

Set: pancreatic cancer
An endocrine gland cancer located_in the pancreas. (Human Disease Ontology, DOID_1793)
